# UV-damage excision repair

Organism: Homo sapiens
Source: Harmonizome dataset GO Biological Process Annotations 2023
Set type: biological process
Association: gene-biological process associations from curated gene annotations
Measurement: association by literature curation

A DNA repair process that is initiated by an endonuclease that introduces a single-strand incision immediately 5' of a UV-induced damage site. UV-damage excision repair acts on both cyclobutane pyrimidine dimers (CPDs) and pyrimidine-pyrimidone 6-4 photoproducts (6-4PPs). (Gene Ontology, GO_0070914)

Genes (13):
- SIRT1 (sirtuin 1)
- POLD3 (DNA polymerase delta 3, accessory subunit)
- XPC (XPC complex subunit, DNA damage recognition and repair factor)
- XPA (XPA, DNA damage recognition and repair factor)
- POLA1 (DNA polymerase alpha 1, catalytic subunit)
- DDB2 (damage specific DNA binding protein 2)
- DDB1 (damage specific DNA binding protein 1)
- H2AC25 (H2A clustered histone 25)
- CUL4B (cullin 4B)
- ERCC1 (ERCC excision repair 1, endonuclease non-catalytic subunit)
- ACTR5 (actin related protein 5)
- INO80 (INO80 complex ATPase subunit)
- MC1R (melanocortin 1 receptor)

Link: http://amigo.geneontology.org/amigo/term/GO_0070914
